acrosin binding
Gallus gallus, Gene Ontology annotations

Binding to acrosin, a protein that is found in the acrosomes of sperm and possesses protease and carbohydrate binding activities.

Identifier: GO:0032190
Parent terms: is a enzyme binding
Aspect: molecular function
Evidence codes: IBA biological aspect of ancestor; IEA electronic annotation

Genes annotated directly (1):
- ZP2 (zona pellucida glycoprotein 2): enables, IBA; IEA

Genes annotated directly: enables, IBA (4):
ZP1, ZP3, A0A8V0ZJ05, ZP3L2
